CASGID syndrome
Homo sapiens, Rat Genome Database disease ontology annotations

A syndrome characterized by an elevated glutamate to glutamine ratio and impaired intellectual development with the variable features of infantile cataract, skin abnormalities, seizures, and progressive spastic quadriplegia that has material basis in heterozygous mutation in the GLS gene, which encodes glutaminase, on chromosome 2q32.

Identifier: DOID:0061156
Synonyms: CASGID; infantile cataract, skin abnormalities, glutamate excess, and impaired intellectual development
Parent terms: is a autosomal dominant disease; is a intellectual disability; is a syndrome; is a cataract; is a Skin Abnormalities; is a amino acid metabolic disorder
Evidence codes: IAGP association of genotype and phenotype

Genes annotated directly (1):
- GLS (glutaminase): IAGP from ClinVar; IAGP from OMIM; IAGP from ClinVar PMID:25741868
